Set: GOBP_ENUCLEATE_ERYTHROCYTE_MATURATION
Species: Mus musculus
Database: MSigDB 2026.2.Mm, GO biological process
Description: enucleate erythrocyte maturation
Exact source: GO:0043354

Members (8):
Bloodlinc Diaph3 Hdac6 Nemp1 Plek2 Rac1 Rac2 Trim58
